# nhr-23 (Nuclear hormone receptor family member nhr-23)

Organism: Caenorhabditis elegans
Source: TransmiR v3, literature

Activated microRNAs (1):
- cel-let-7: worms, ChIP; PMID 35968765
